Organism: Arabidopsis thaliana
Source: Gene Ontology annotations
Aspect: molecular function
Evidence codes: IDA direct assay

Genes annotated directly (1):
- AAP4 (amino acid permease 4): enables, IDA PMID:7608199

Further genes annotated to more specific terms (255):
ndhF VATG3 TOM20-3 AT1G02260 ABCG12 HA6 AT2G16510 HA5 HA4 ABCG26 ABCC4 ABCB25 ECA3 ABCC2 VHA-E3 ABCG18 TOC75-III AT5G11770 ABCG2 HMA5 ABCC8 ABCC5 COX3 PGP10 ABCG38
EMB3144 TOM22-V TUF AT3G30875 ABCC15 ABCG31 ABCB3 ACA10 EMB1467 TIM44-2 ACA9 ABCG7 DET3 VAB3 ABCG8 NAP5 ABCA4 AT5G40810 ND5 AT3G07480 AT4G02580 ABCC13 ABCB28 ABCC14 cox2
FRO1 PAA1 PHT1;9 VP2 VHA-A1 VMA10 ABCG39 AT5G13430 ndhI ABCG6 VHA-A3 cox1 AT4G26710 ACA2 ABCG23 ABCB29 HA9 ABCG34 TOM20-2 AT1G32710 ABCA9 PEN3 ABCG3 VHA-A AT3G22910
AT4G11730 AT2G07689 ABCC7 ABCG19 CAD1 ycf2 nad7 ABCG17 PDE334 ABCG14 ABCG29 ABCB18 VHA-E2 ABCG27 ABCD1 nad4 ABCC6 ABCG35 AT4G02620 ABCB13 AT4G32530 ABCB5 ABCG25 AT1G14730 TOM20-1
HMA1 AHA10 ABCC10 ABCA6 ABCA3 ABCC11 FTSH12 HA7 nad6 ABCA12 ABCA7 ABCG22 AT1G26100 AT3G28710 ABCB23 HA3 ECA4 At2g07695 AT2G07687 VAB1 AT5G13440 ABCI8 ND1 AT4G28060 ABCB26
TIM44-1 AT2G25610 MTACP-1 ABCB20 AT2G07751 COX6B ABCC3 ABCC1 CI51 ECA1 ABCB27 ABCB22 ABCI18 AT5G57815 ABCA10 ABCG40 ABCB4 ABCB11 TOC33 ABCB14 AT3G58730 ABCD2 emb2458 VHA-C3 ABCG11
AVA-P2 ACA8 ABCG41 ABCG5 NAP12 ABCB7 ACA7 ACA1 AGY1 ABCA2 ECA2 ABCG4 ABCB12 CYB-1 nad4L mtACP2 ndhD ABCG21 TOC34 ABCG43 HA1 ABCB2 AT3G28715 TOM40 AT3G42050
VAG2 ABCB16 ABCG33 RAN1 PETC AT2G07786 ABCG20 ndhJ ABCB24 VHA-A2 AVA-P1 FtsHi1 ABCG32 ABCG24 AT2G07695 AT5G55290 ABCA8 AT5G36290 PAA2 ABCG37 AT3G63380 ABCB1 NAD9 ACA11 VHP2;2
AT3G27240 ABCA5 AT5G53010 AVP1 AT2G07727 ABCI1 HA11 ABCG1 MT-CYB TOM20-4 ABCC9 ABCA1 ACA4 ABCI11 ACYB-2 ABCB19 NAP7 SECA2 ABCG15 ABCB17 HMA2 AVA-P4 MDH ndhB ABCB9
AT1G26090 AT1G79010 ABCG28 ABCA11 ABCG42 HA2 ABCB21 HMA3 ABCB6 HMA4 ND2 AT2G07785 ABCG16 EMB2083 ABCG30 ABCC12 ndhC TOM22-I ABCG10 ndhG AT1G16700 ABCB15 TIM23-1 VAB2 ALB3
HA8 PDR2 ABCG13 ABCG9 ndhK

GO term: primary active transmembrane transporter activity
Enables the transfer of a solute from one side of a membrane to the other, up the solute's concentration gradient, by binding the solute and undergoing a series of conformational changes. Transport works equally well in either direction and is powered by a primary energy source. Primary energy sources known to be coupled to transport are chemical such as ATP hydrolysis, redox energy and photon energy.
Identifier: GO:0015399
Parent terms: is a active transmembrane transporter activity
Child terms with annotated genes: oxidoreduction-driven active transmembrane transporter activity (51); active monoatomic ion transmembrane transporter activity (115); ATPase-coupled transmembrane transporter activity (201)
